GO term: histone H2A kinase activity
Species: Schizosaccharomyces pombe
Database: Gene Ontology annotations
Description: Catalysis of the transfer of a phosphate group to a histone H2A.
Identifier: GO:0140995
Parent terms: is a histone kinase activity
Child terms with annotated genes: histone H2AS121 kinase activity (1)
Aspect: molecular function
Evidence codes: EXP inferred from experiment

Genes annotated directly (2):
- rad3 (ATR checkpoint kinase Rad3): enables, EXP (has input hta2; part of mitotic DNA damage checkpoint signaling) PMID:15226425; EXP (has input hta1; part of mitotic DNA damage checkpoint signaling) PMID:15226425
- tel1 (ATM checkpoint kinase): enables, EXP (has input hta2; part of mitotic DNA damage checkpoint signaling) PMID:15226425; EXP (has input hta1; part of mitotic DNA damage checkpoint signaling) PMID:15226425

Further genes annotated to more specific terms (1):
bub1
